Retinal ganglion cells, Eye
Homo sapiens, ScType database

Tissue: Eye

Expressed markers (16):
CERKL BMP4 NRN1 ZIC2 GRIA4 KCNJ2 NEFL SNCG THY1 GRM3 POU6F2 SLC17A6 MED1 PAX6 POU4F2 NMT1
